# DNA integration

Organism: Candida tropicalis MYA-3404
Source: Gene Ontology annotations
Aspect: biological process
Evidence codes: IEA electronic annotation

The process in which a DNA segment is incorporated into another, usually larger, DNA molecule such as a chromosome.

Genes annotated directly (3):
- CTRG_05088 (uncharacterized protein): acts upstream of or within, IEA
- CTRG_02363 (uncharacterized protein): acts upstream of or within, IEA
- CTRG_06156 (uncharacterized protein): acts upstream of or within, IEA

Identifier: GO:0015074
Parent terms: is a DNA metabolic process
